Organism: Homo sapiens
Source: miEAA, NPInter mature

microRNAs (14):
hsa-miR-143-3p hsa-miR-377-3p hsa-miR-378a-3p hsa-miR-378b hsa-miR-378c hsa-miR-378d hsa-miR-378e hsa-miR-378f hsa-miR-378h hsa-miR-378i hsa-miR-422a hsa-miR-451a hsa-miR-4770 hsa-miR-6088

microRNA set: DKFZP779J2370
